nuclear type mitochondrial complex I deficiency 11
Caenorhabditis elegans, Alliance of Genome Resources disease annotations

A nuclear type mitochondrial complex I deficiency that has material basis in homozygous or compound heterozygous mutation in the NDUFAF1 gene on chromosome 15q15.1.

Identifier: DOID:0112089
Synonyms: MC1DN11; NDUFAF1-related condition
Parent terms: is a autosomal recessive disease; is a nuclear type mitochondrial complex I deficiency
Evidence codes: IEA electronic annotation

Associated genes (1):
- nuaf-1 (putative complex I intermediate-associated protein 30, mitochondrial): implicated via orthology, IEA based on NDUFAF1 (Hsa)
